Organism: Homo sapiens
Source: Harmonizome dataset GO Biological Process Annotations
Set type: biological process
Association: gene-biological process associations from curated gene annotations
Measurement: association by literature curation

Genes (13):
IGFBP5 GHRH MYORG IGF1 PHIP CDH3 GHRHR IGFBP3 IGFBP4 GH1 IFT88 GHSR WNT1

Set: positive regulation of insulin-like growth factor receptor signaling pathway
Any process that increases the frequency, rate or extent of insulin-like growth factor receptor signaling. (Gene Ontology, GO_0043568)
Link: http://amigo.geneontology.org/amigo/term/GO:0043568
